Organism: Mus musculus
Source: Alliance of Genome Resources disease annotations
Evidence codes: IEA electronic annotation

Associated genes (1):
- Foxn1 (forkhead box N1): implicated via orthology, IEA based on FOXN1 (Hsa)

Further genes annotated to more specific terms (33):
Atp6v1b2, Cast, Celsr1, Clec7a, Col7a1, Ercc2, Fzd6, Gm5414, Gm5478, Hoxc13, Il17f, Il17ra, Il17rc, Krt14, Krt16, Krt17, Krt6a, Krt6b, Krt74, Krt85, Ldb1, Lmx1b, Mapk8, Msx1, Pex1,
Plcd1, Rspo4, Setbp1, Smarcad1, Stat1, Tbc1d24, Traf3ip2, Trp63

Disease: nail disease
An integumentary system disease that is located in nail.
Identifier: DOID:4123
Synonyms: nail diseases
Parent terms: is a integumentary system disease; is a skin disease
Child terms with annotated genes: pachyonychia congenita (6); T-cell immunodeficiency, congenital alopecia, and nail dystrophy (1); dermatopathia pigmentosa reticularis (1); pure hair and nail ectodermal dysplasia (3); photosensitive trichothiodystrophy 1 (1); chronic mucocutaneous candidiasis (7); Malformed Nails (12); Leukonychia Totalis (2); nail-patella syndrome (2)
